Gene list: brichos
Species: Homo sapiens
Database: Harmonizome dataset GeneRIF Biological Term Annotations
Set type: biological term
Association: gene-biological term associations from literature-supported statements describing functions of genes
Measurement: association by literature curation

Genes (7):
- APP (amyloid beta precursor protein)
- GKN1 (gastrokine 1)
- GKN2 (gastrokine 2)
- ITM2B (integral membrane protein 2B)
- SFTPC (surfactant protein C)
- TFF1 (trefoil factor 1)
- TNMD (tenomodulin)
